Organism: Xenopus tropicalis
Source: Gene Ontology annotations
Aspect: biological process
Evidence codes: IEA electronic annotation

Genes annotated directly (1):
- phactr4 (phosphatase and actin regulator 4): acts upstream of or within, IEA

GO term: negative regulation of integrin-mediated signaling pathway
Any process that stops, prevents or reduces the frequency, rate or extent of integrin-mediated signaling pathway.
Identifier: GO:2001045
Synonyms: negative regulation of integrin-mediated signalling pathway
Parent terms: is a negative regulation of signal transduction; is a regulation of integrin-mediated signaling pathway
Regulates: negatively regulates integrin-mediated signaling pathway
